INTS11 (integrator complex subunit 11) (part 9 of 10)
Homo sapiens, GTRD 20.06

Method: at least one ChIP-seq meta-cluster of the factor in the promoter, -1000 to +100 bp from the transcription start site

Bound genes, continued:
SNIP1, ENSG00000250645, ENSG00000233871, BPNT1, ENSG00000270666, EFCAB13, ENSG00000279253, RRP36, ENSG00000232515, EFNA4, GNS, STK24, PSMC3IP, DDHD1, ULK1, PSTPIP2, NEK2-DT, DLX2, RHOH, LINC02525, KAZALD1-DT, TIMCC, AC073842.1, ENSG00000233644, ENSG00000263917,
AC073389.1, AC005609.5, POLN, FAM177B, AGL, ENSG00000240435, RNA5SP242, ENSG00000261458, ENSG00000279407, AL450468.2, ADH4, DCP2, ENSG00000227262, ENSG00000281273, ENSG00000272933, TENM4-AS1, ZNF652-AS1, NECTIN4, TPPP, DEFB121, IL12RB2, OGFR-AS1, FOXN3-AS1, SALRNA3, LOC101928893,
RENBP, MIR5093, ELAVL3, SLC6A8, CCDC126, TESPA1, NMT1, CDO1, POU2AF1, SLC25A33, RFTN2, ATOSA, H2AC15, BARX2, AL021153.1, RAB5C, GIT2, TAF9B, ITGA6, TRMT5, AKAP10, CENPU, FIMP1, ENSG00000269054, AC010307.3,
GJB5, AC013564.1, ENSG00000219159, FOXO4, KBTBD11, AC027307.3, TSGA10, LOC124904613, PIK3CD, ZNF70, CD99P1, TPRKBP2, PRIMPOL, ENSG00000228998, FAM131B, ARAP1, ENSG00000267280, SEMA4C, SACK1B, TMEM63A, AC010997.2, AL391834.1, TGOLN2, ADORA2A-AS1, STON2,
RNU6-925P, EIF2AK3, ZFYVE28, ENSG00000259856, OSBP, UBXN2A, TMEM59, MIR1250, MCC, CABCOCO1, LINC02168, FBXO22, PRKCZ, FILIP1L, FAM117A, IFNLR1, LINC02274, WWP1-AS1, HMGN3, AC002456.1, RNF139, ARPC1A, ENSG00000235924, ENSG00000224887, MRPL35,
TTC39A, GSTM1, ENSG00000228956, ENSG00000262492, ENSG00000255356, FOXL2, APBA3, POLR1H, AC128687.2, AP005482.2, VBP1, PIKFYVE, ANKRD39, DUOX2, TRIM67, GP9, ADISSP, DNAJC7, SULT4A1, DNAH11, WDR72, PRANCR, RPS3A, ENSG00000228076, MT1H,
PSMG4, TM2D3, ENSG00000235286, ENSG00000267001, CD200, LINC01638, ADCY10P1, AL096828.1, ZNF200, RAMAC, MIEF2, USP2-AS1, ZC3H11A, MT-TW, ATG4C, CEP97, VARS2, ENSG00000258411, B4GALNT2, SPINT2, TRABD-AS1, GLB1, NOC2LP1, CENPC, AL161421.1,
ENSG00000254313, CCN4, USP42, IQSEC1, SHISA2, AL596087.3, ITGA7, LOC124906195, TMEM238, LOC124900577, ENSG00000223725, TUBB8P5, CFB, ZNF473-AS1, GNL1, ENSG00000282995, ARHGEF6, ENSG00000258711, ENSG00000234382, NANS, TROAP-AS1, ENSG00000236514, SDC4, ENSG00000262691, SNCA-AS1,
ENSG00000242156, ENSG00000219747, ENSG00000231565, NPPC, P2RX1, ZP3, CS, TRADD, SCUBE1-AS2, GABRD, BNIP3P1, FBXO27, MIR6781, ENSG00000268186, ENSG00000250470, TSC22D4, ZNHIT6, MZF1, RNF20, AL357054.4, ENSG00000232783, ARL2-SNX15, ZNF483, AP000722.1, TFAM,
ENSG00000238077, SYT2, GINM1, FEV, HPCA, AC078909.1, AL359237.1, HS3ST1, EPAS1, HAPSTR1, MIR99AHG, CIDEA, RFXANK, MTOR, MAGEF1, ENSG00000267745, AL020997.2, RIMS2, ENSG00000237753, PPDPFL, ANXA3, VPS13A, AL136172.1, CHM, ILRUN,
NEK10, AC068675.1, ENSG00000261549, UAP1, ABCB4, FAM241A, LINC00886, HAGH, ENSG00000179362, RNU6-307P, TOX2, ENSG00000247570, ENSG00000231643, LINGO1, SMPD1, SNORA78, LINC01399, ENSG00000214455, C4B, RNY3, AC005519.1, ENSG00000270699, ENSG00000270149, LINC02963, MANF,
RIN1, MORC2, ZNF268, CLUHP3, DUSP26, RAPGEF4, PTPRJ, COPA, LINC00958, PRTG, USP15, ARHGEF17, PTMAP5, ENSG00000238225, DZANK1, FAM135A-AS1, LOC100418888, SNCB, CRY1, TDRD5, C22orf39, ASPM, ZNF346, FJX1, DNAJC17,
PLXNA1, SIRPG, CDHR5, MOK, AQP11, LINC01993, ENSG00000224540, LARP4B, EXTL2, ENSG00000239523, LINC01703, XRCC3, ENSG00000273234, TBCD, AC005920.3, DCAF11, AC135048.2, HBM, S100A1, ENSG00000267519, ENSG00000253172, CAD, KCNA4, ULBP1, CASR,
TNS3, TAOK1, CRISP1, VIP, CP, FAT3, NMRK1, AC009831.1, HRAS, SNORA5A, CHGA, AC120114.2, CYP26B1, STXBP1, MT1P3, SEPTIN1, ENSG00000281641, MAIP1, SIAE, AKAP12, HOXA11, PPP4R4, AC104389.2, HTR1B, CHMP6,
BLTP3B, DIP2C, PRORP, TNFRSF10A, CERS1, CACNA2D3-AS1, ZNF596, ENSG00000275130, AC106820.4, ENSG00000230535, SLC9C1, EBPL, SYBU, PLCL1, ZSCAN5A-AS1, RNVU1-19, ZNF212, TOPBP1, ENSG00000236255, LINC02815, TNFRSF10B, LOC101928053, ENSG00000182912, ENSG00000179082, RNMT,
ENSG00000278404, KCNH2, RARS2, ENSG00000249014, BEND6, LOC105376060, WSB2, CELF2, SKIC3, SFXN4, SPMIP6, CDC20, DGAT2-DT, AC068025.1, OPN4, ELSPBP1, DYNC1I2, ENSG00000229539, RNU6ATAC38P, PPP6C, AL137798.2, CBR4, CAMK2D, ENSG00000256083, SDHAF2,
ELK1P1, CAPN2, SAXO1, CYP39A1, CNNM2, MRPL1, ENSG00000231293, ENSG00000184414, ENSG00000234895, ENSG00000205452, KIFC3, SP5, TLR5, ZNF260, ZNF664, SLC75A1, AC009487.1, LMTK1, AKR7A2, UBE2V1, UNK, AC073896.4, TMEM87B, YWHAE, GTF2A1,
ANXA2, KBTBD2, ENSG00000231210, TRAV30, SEH1L, IFRD1, ENSG00000242136, SYNE4, MYO1C, CIROZ, RNF5, VPS8, ENSG00000279257, ENSG00000204685, CSTBP1, ENSG00000283396, SMARCAL1, SGSM2, ZNF322, UFD1-AS1, DEF6, GON7, IER5L, ENSG00000213612, ANKRD10,
ENSG00000235501, NANOS1, ZIM2-AS1, AC034198.2, AC233266.2, CLIP2, COL13A1, DIP2A, ZNF816, RN7SL32P, FAM220A, ABHD15, BTK, C1orf146, ZNF462, AP005432.1, NPAP1P4, LOC101929073, KLF2P4, AC008060.2, AC008443.4, LOC101929106, INPP4B, RNASE11, NIPA1,
ENSG00000225028, HOXB9, LINC01201, RNVU1-32, SLC16A12-AS1, AL359095.1, AC108751.4, KIF13A, LNX2, NPL, LOC105377134, AL035425.2, WIPF3, ZNF300P1, ADH5P3, TRBV27, TMEM235, BOD1, ZNF133, GHET1, RPS24, ENSG00000234466, SLC25A51, MIR8077, MPZL3,
ENSG00000226659, CTSZ, ENSG00000212978, LOC124904640, UAP1L1, SLC45A3, MIEF1, RNU6-878P, ENSG00000257193, AC092447.4, TTC9C, AC009063.1, ENSG00000225914, ELOVL2-AS1, HSD52, PAF1, PDZD2, ENSG00000279572, CHROMR, ZNF470, NUDT6, KLHL9, MARK2P12, FBLIM1, MIR4698,
ENSG00000273270, GALNT15, AC009831.3, LINC02043, BNIP3L, ATXN7, ENSG00000273299, C6orf52, MAD2L2, ABRACL, EEF1A2, TMEM190, GPNMB, AC093585.1, LRRC7, AL049569.1, TBC1D17, ENSG00000228340, NREPP1, LARP1BP3, SNX4, MYSM1, ENSG00000275038, LOC647132, DNASE1L2,
MIR6126, ENSG00000280129, LOC105374629, ENSG00000224971, GLB1L, ENSG00000249669, MIR4695, ENSG00000254496, GCC2, SNTB2, ECRG4, DMRTB1, NUBPL, MET, CADM4, IKBKE-AS1, ABCD3, MIR4520-2, RAG1, NUMA1, ENSG00000255073, EYA3, DYNC2H1, ENSG00000267552, BNIP1,
PDE4D, TREX1, ENSG00000229715, ENSG00000230310, MIR4757, STIM2-AS1, MIB2, UROC1, MIR4435-2HG, MIR3189, CDK6-AS1, AC010969.1, DTNBP1, SLC35A2, KRT8P12, LOC124904411, ENSG00000260123, HCG25, ATP1B3, TNFRSF11A, ZNF177, LINC01647, MIR6832, AC022929.2, MYH9,
FGFR4, AL157871.6, TMEM240, IQGAP1, LXN, MIR493, AL133355.1, GNA13, CD63, MICU3, DDX11L10, AL023881.1, ARHGAP27P1-BPTFP1-KPNA2P3, SMARCA5, ENSG00000259053, ITGB1, CZIB, ADGRG2, ARID1B, SH3GL1, ZNF143, MYLK, RAET1G, TRAPPC14, AC117386.2,
KTI12, ENSG00000280032, MT-TG, ENSG00000257896, DNMBP-AS1, LPL, ADAMTS10, AP003306.2, RPS20P29, SPATC1, ENSG00000277227, CFAP57, OTULINL, GDPD1, RBPMS2, ENSG00000235816, AC104002.3, CSPG4, ENSG00000141858, ENSG00000224505, AL008635.1, ENSG00000255227, CEBPE, LINC01104, ENSG00000263212,
YIPF3, MXRA8, AFG2A, RILP, ZNF823, STX18-AS1, TRGV7, LGALS9, LOC780529, GABRP, ADGRD2, AC000403.1, OCEL1, ENSG00000260338, S1PR5, GGNBP2, ENSG00000270761, RHOXF1P1, ZNF667, DRC3, TMEM109, RASGEF1C, ZFHX4, MIR602, ATG12,
SHROOM4, ZNF37BP, RNA5SP208, ENSG00000253288, SNORD84, ZBBX, RNU6-151P, TMPRSS11E, MAPK13, AGK, INSIG2, ENSG00000269968, ENSG00000227766, NARS2, NUPR1, KMT2E, METTL16, BCAR1, ABI1, RXRA, AC003102.1, MSL2, CCL5, RASGRP3, ENSG00000229120,
HOXB-AS3, PACS2, AC087289.1, GAL3ST4, LINC00685, IGLV3-9, ENSG00000280085, KRT31, PALM, AC005342.2, AP001063.1, C9orf50, CD180, MTERF4, TCEAL8, WASF1, SMARCA2, NABP1, KLF6, NAT10, ENSG00000275395, ENSG00000235240, P2RX5, ENSG00000272081, SNORA25,
ENSG00000235095, FBXL7, OSTCP1, ENSG00000225864, AC018653.1, PRSS2, SELENBP1, SAPCD1, ATP8A2, KHK, ENSG00000203497, FBN1-DT, RPL27, NT5C3A, MIR3199-2, ENSG00000248278, SYS1-DBNDD2, AL121672.1, VPS35, POMT1, MGC16275, PAXBP1-AS1, RPL34P8, GIN1, KLHDC7A,
UNC13D, AC010834.1, DPH3P2, NOAZFP, BMP2K, ENSG00000258628, ENSG00000258582, MCTP2, EFNB1, FLJ30679, USP21, MIR4726, BTBD16, ABCF2, AC112236.2, ELANE, MYO5A, AC092279.1, MIR301B, AL627309.1, RTCA, SUV39H2, ENSG00000279259, RASAL2-AS1, IGKV6D-41,
DSTNP2, CCDC71, HIST1H3C, AC117944.1, NUP50, TOMM20L, AC005383.1, VXN, RIT1, CENPP, TLCD2, PEPD, TRIM59-IFT80, WNT5B, LINC01460, ADAM32, SLC22A16, FUT1, AL080276.2, TMEM266, ATAD3B, CNGA3, ENY2, NDC1, ASB1,
ENSG00000271099, LINC01962, ENSG00000279329, LYPLA1, SRP14, DCTN1, STRIP2, AL356859.1, FNTA, RAP1GDS1, MAPK10, ENSG00000233792, KRT9, AC008878.3, TYK2, AL133372.2, MIR6769A, HERC5, SYPL1, PRPF40B, GOLGA5, SEMA6D, SLC12A3, LINC00921, RABGAP1L-DT,
AEBP1, PPP2R5D, ENSG00000244560, LINC02615, ENSG00000213778, ENSG00000237810, GIPC3, BOLA1, AL583722.1, ENSG00000139323, POLR3G, ENSG00000185221, AL160408.2, VCL, CRKL, ZNF624, PRSS8, FAR2P2, ALG6, STYX, FLNB-AS1, CCDC142, ANKRD30A, SLC10A7, LINC01168,
ZCCHC14, NHS, AP5B1, AC009133.2, DKFZP434A062, SPRYD7, GNG4, FAM167A, AC093911.1, TMEM225B, DISP3, HEATR3, METTL24, MIR1258, KRABD4, LOC105373974, PTGDS, ARL14EP, CLBA1, CALML4, LMO2, GPC1-AS1, DMRTA2, CD109-AS1, SRP54,
KRT18P55, CCDC144A, PROSER2, ZNF767P, EHF, AC087388.1, ENSG00000279691, GPATCH11, IGLV3-19, PRPF8, PNRC2, OR52E6, ENSG00000246560, FOXA1, PCED1B, WDFY4, USP4, UBR7, LYPLAL1-DT, ENSG00000279753, TYSND1, MAGIX, RNASEH1-DT, RSPH14, PLRG1,
TDP2, LINS1, AP3B2, SLC35H1, CHGB, LRRC52-AS1, HPS4, NCLN, IGHEP2, TH, RAB3B, PREX2, FXYD3, FGFBP2, ARL6, DDX42, ENSG00000227634, RPL21P100, COBL, ENSG00000225336, MAOA, SLC60A2-DT, HAUS8, AL135786.2, ENSG00000276412,
SLC26A8, PAQR8, ENSG00000232273, FAM86C2P, ABCC1, FOLR2, ENSG00000182347, BTN2A1, MT3, RSPO3, DNAJC1, MIR4423, ENSG00000237206, PTP4A1, ATAD1, ASPG, CARS1, CLIC3, LINC02352, CHMP3, ZNF407-AS1, POLR1E, DPPA3P8, ENSG00000266969, LOC124909376,
CDC45, IGFBPL1, BGLAP, ENSG00000256664, ZNF19, SLC26A5, CATSPERD, DUSP2, C16orf95, MGAT2, SLC6A2, DLG1-AS1, TRGV5, SPIN2B, CCT3, AKAP2, AC078802.1, ENSG00000280406, MIGA2, ENTPD3, THBS3-AS1, AC023389.1, GXYLT1P7, C4BPA, SCARA5,
SV2C, SERPINF1, SCML1, GANC, TMEM87A, FBXO25, SIRT5, RDH10, PLEKHG4, SPATA17, LINC00706, GNG10, SCARF2, ENSG00000251112, RN7SL359P, MAPK1IP1L, ZNF154, DOT1L, TASL, CTNNBIP1, ENSG00000272299, LINC01090, H1-9P, AC010632.1, NKX2-1,
AL360295.1, ENSG00000258531, STK11IP, CAPRIN1, ODF2-AS1, RNY4P37, HERC6, ENSG00000238246, ENSG00000250347, ENSG00000273712, ZSCAN2, C1QTNF6, ENSG00000256825, LY6G5C, S1PR3, ENSG00000257818, ENSG00000265136, AC139887.1, NHLRC4, PDCL3, MIR34AHG, FTSJ1, BEND3, RHBDF2, NMNAT1,
PIGO-AS1, ACTL6B, E4F1, RRP15, ENSG00000280225, LACTB2, NKD1, SMCP, FDPSP3, ENSG00000235415, TMEM234, TGM2, DYDC1, NUDT13, TINCR, CRABP2, STK4, WDR55, CD9, USP32, RPL18AP5, IL5, ATM, HOXA10, ENSG00000275387,
MOB2, ENHO, GPC4, RN7SL814P, AC005779.2, AC006538.1, SIRT3, FAM221B, LOC390282, USP40, MIR4663, CAMKK1, MS4A3, PLAAT5, AC137936.1, RNU6-140P, OGFR, LSM5, SNORD50B, AC068580.1, SNRPE, ENSG00000261761, AC010997.3, ARHGAP36, METTL25B,
ENSG00000215094, RPL38, ENSG00000261437, MPHOSPH10, PHKA2, SPATA13-AS1, ZNF417, GPR161, PRR4, ENSG00000268643, ENSG00000275406, ENSG00000271855, SASH1, ENSG00000279372, MAP3K4-AS1, FIGN, NUP37, RBM45, COPG2, CCNO-DT, ENSG00000279815, ENSG00000274775, PAM16, LOC102723878, AC012322.1,
KIAA0586, CABP7, PKD1-AS1, ENSG00000230866, MIR548AW, LRCOL1, AC008429.3, LINC00639, TGFBR2, CLEC12A, AC090957.1, RNA5SP333, NBDY, ABCC12, PHTF2, PRR7, RCOR2, ZNF337, ENSG00000280318, AC010319.4, TVP23C-CDRT4, AL135960.1, TUBA4B, OXT, MITF,
AC104564.3, SELENOK, GRID2IP, LPIN3, MTRFR, ENSG00000267518, AC067817.1, POLR2J3-UPK3BL2, RORC, ENSG00000279716, CAMK2N1, PHIP, KCNAB3, TTC23-AS1, RBFA, ZFP57, ENSG00000258529, ENSG00000253549, ENSG00000279852, ENSG00000188280, RPS10-NUDT3, MGAT5B, TMEM222, ENSG00000232807, CYP2AB1P,
CCDC194, POM121L9P, PRKD3, SNORD42B, NBPF3, RAB5IF, OR51B2, PTCHD1, GUSB, ENSG00000231584, IGHD5-24, ENSG00000142539, ENSG00000223635, BHLHE41, TOLLIP, ADNP2, RN7SL68P, AL358473.1, LAMTOR5-AS1, GET1, ENSG00000242759, UNG, ENSG00000228791, ENSG00000254190, GCSHP2,
FAM117B, NDUFA10, MIR3622B, LCN8, ENSG00000275948, IFT54, TMEM147-AS1, AC110048.2, KRT16P4, AC092120.1, MAB21L3, DCXR-DT, ENSG00000233639, AL359764.1, TSPAN33, CACNA1G-AS1, CLPB, ENSG00000261514, CIMAP1C, BMP1, ENSG00000271264, A2M, ENSG00000266913, RSRC2, MSMP,
ENSG00000278999, EIF3L, ENSG00000233590, SPAG4, PHYH, HAR1B, PARP6, ASXL2, DANCR, AC008667.4, FAM193B, ENSG00000250106, KANSL1L, GPR160, ENSG00000250299, EHHADH, AC015813.1, AC044839.2, PDXDC2P-NPIPB14P, TARDBP, TGDS, ADAMTS9, SYNGR4, DPYS, GPR26,
DYRK1A, Z85994.1, ZDHHC17, MAPK8, SF3B3, FRMPD1, ARL4D, PTP4A3, INGX, LOC105375903, CLN8-AS1, TAF5, ENSG00000279237, ART5, ZNF205, ENSG00000254988, MAT2A, CASP3, PRR13, RPS15AP7, DCTN5, PSMD6, SH3BP1, KLF2, DLL3,
ACTBP14, RASGRP4, MAN2B2, HOXA10-AS, GARIN5B, PRKAB2, ENSG00000225126, C9orf43, HLA-E, LINC02688, PPFIBP2, ITGA3, ENSG00000257252, H2BC10, AC010654.1, ENSG00000227842, CHST5, ENSG00000249069, SGMS1, INKA1, LINC02139, PLIN3, SULT1C2, CAPS, ZNHIT1,
RTL6, TELO2, ENSG00000243328, ENSG00000249332, ENSG00000228348, TEX47, SNORA77B, STRN, ENSG00000230137, ENSG00000238266, STAM2, AC139149.1, VSNL1, HIP1R, ENSG00000266794, DHRS7, DYRK3-AS1, GPBP1, ENSG00000277142, GALK2, AP1M1, C6orf132, MYOZ3, NPHP3, ALG12,
ZNF485, MSLNL, LINC01925, RSPO1, NIPAL4, NETO2, CABIN1, ENSG00000279766, PDE8B, ENSG00000188002, ENSG00000224341, ZNF619, FMO5, LPAR2, STX1B, RBM34, RCOR1, LOC105374655, ERAL1, B3GALNT2, CAPZB, LINC03008, PRAME-AS, ZNF616, PTGER2,
ADAM1B, TRAPPC9, CDK19, RN7SKP103, TRMT44, TMEM80, C1QTNF9, AAR2, ACTG1P22, ENSG00000273472, ITGA4, DNAJC30, GPR158, AC087280.2, ENSG00000133961, ENSG00000224235, C2orf92, HMX2, ENSG00000265936, SACK1D, SH3BP4, ARTN, CNNM1, ENSG00000267530, LOC124900193,
LOC107984010, AC092068.1, AF111167.1, ENSG00000279284, KLF1, CMYA5, ARHGAP25, MEPCE, TBC1D14, DOLK, ENSG00000259424, ENSG00000257599, PMM1, SLC67A1, ZXDB, MFSD6, GTF3C1, AC003991.1, LOC107985789, ACSL1, DIAPH3, EI24, CDNF, TTC21A, SNX14,
PROSER1, COPRS, PLAG1, INO80B, TM9SF2, ADAM18, CYP2D6, CKAP2, FAM167A-AS1, DSN1, ZRSR2, AUP1, ENSG00000232445, TOMM34, ZNF277, TGFBRAP1, CACNG2, ENSG00000272305, ENSG00000273129, C3orf62, MAP3K9, GJA3, ENSG00000236848, SLC46A1, CLEC4C,
ENSG00000279296, PWWP2A, AL359397.1, FUNDC1, VN1R107P, AC073343.2, ALDH1A2, GK5, TMEM63B, SBDSP1, ENSG00000262692, CMPK2, REEP3, TEX48, ENSG00000255085, ENSG00000272297, ENSG00000250602, ENSG00000246627, FGF2, NTNG1, ENSG00000256717, CARHSP1, RFX3, RN7SKP292, ENO1,
MGMT, HGD, PFKFB3, TMEM65, FZD4, SAP25, CALCR, ULBP3, ERBB4, UBE2F-SCLY, LRIF1, BAG2, ENSG00000231715, SMG7-AS1, LOC124900203, FAT2, SERINC3, BORCS5, TFB1M, UGT1A4, B3GNT4, ENSG00000279839, IZUMO1, ITGAM, TOP3A,
WRAP73, CEP295, KATNB1, RRP7A, B3GALT6, CCDC9, AL390195.1, POPDC1-AS1, NUMA1-AS1, DPY19L1, ENSG00000235316, CIP2A, ZFYVE26, STYXL2, MIR4739, FADD, SCG2, AC074044.1, LOC124906892, HOGA1, JADE3, SLC38A3, DDX55, TULP3, SDF2,
RIPK4, AC007663.3, PHF13, COL14A1, GNA15-DT, GASK1A, PPP1R12C, ZSWIM9, DBX2, MIR638, ENSG00000260430, NKX1-1, RHOG, SSBP3P5, ZFHX3-AS1, TOB1-AS1, ENSG00000279707, DCBLD1, SLA, PPP1R16A, ENSG00000231147, LINC02982, IFRD2, CENPO, AAAS,
LDHA, RB1, SMC1A, DHX29, ENSG00000234402, FFAR4, GPR157, SORBS1, ADAM17, VTRNA1-3, PDIA6, MTO1, LAMB3, CFAP221, PARP3, PTGES, BTN2A2, ENSG00000277188, RAI14, AL133240.1, AL391262.1, TIAM1, LOC105370103, LOC100421787, EMG1,
ADAM19, AP005273.1, RBBP6, LY6K, MTHFR, ITLN2, WDR70P1, STXBP5, ENSG00000229020, MIR1226, INTS12, ZSWIM8, ENSG00000233723, RPUSD3, SEL1L3, CTXN2, KLHL29, ZNF799, PLIN2, LOC102723324, KRT18P56, ENSG00000141979, ENSG00000279125, POP7, GNA14,
AC013726.1, BANK1, CENPI, WDR87, CDIPTOSP, ENSG00000176007, ATF6, CILK1, KLHL26, ARMC1, NIN, MST1, ABI3, LOC100131496, ENSG00000234629, MATR3, LINC00954, ENSG00000263063, SNF8, TNFSF13, AC084125.3, IL17RA, CD320, SNORA50C, NBEAL2,
ENSG00000248878, LAMP1, TMEM123-DT, FAM186B, SLEAR, ZFP36L2, PAPOLA, AC091951.2, ENSG00000276991, AC103925.1, LOC124905134, RBM43, SLC39A7, ENSG00000243832, PLA2G3, LINC03126, LINC01366, LYPD2, CFAP44, ANGEL2, CLTB, AC091588.1, SMTN, TOR1B, ENSG00000243491,
SLC26A9, FAAP100, CISD2, IFFO1, ENSG00000226067, ERLN, SYNRG, SRSF5, ENOX2, SNX16, PLA2G15, TOR1A, SHFL, NT5C, SND1, CEP162, CNPY3, CHRNA2, GLE1, MKLN1, USH1G, ZC3H3, PRR5-ARHGAP8, CDK10, AC138932.5,
LMBRD1, WBP1, HDC, HACL2, PLCB4, APCDD1L-DT, ENSG00000249494, LOC100288637, ENSG00000250622, ORAI1, ENSG00000273537, BNC2, FMNL1-AS1, RPL18A, CCNY, BASP1, NEK5, DISP1, AC004014.1, TPBG, COQ8A, H3P19, C10orf53, ANKRD36C, RN7SL268P,
RNF43, KRT18P27, ENSG00000262481, ENSG00000259374, RUNX1T1, GPHA2, POC1A, ENSG00000249738, CHPF, CEP131, PAWRP1, EIF2AK2, SMIM12, CNIH4, TXLNG, ENSG00000230216, RNA5SP40, IPO11, CNOT3, KMT5C, CAMKMT, LOC101927259, LOC124905173, ENSG00000264300, LINC01716,
TMEFF1, ENSG00000271138, ENSG00000271727, RAET1E, TMEM9B, NCSTN, RNU6-118P, BAHCC1, AC007001.1, ENSG00000236478, PARM1, NAGLU, RNU2-51P, WNT5A, ITCH, SEPHS1, AFDN, YIPF2, LOC105372253, ENSG00000237821, PKIG, COL25A1, LYPD4, SLC1A6, AC022098.2,
SMPD4BP, FAM120AOS, AP2A1, ENSG00000279106, AC133065.1, ENSG00000236591, RPH3AL-AS1, PDCD1LG2, FXN, AC068389.2, AL157392.3, AL390816.2, TM7SF2, SOX1-OT, SMS, ZYX, TMSB4XP4, AL049870.3, TPRG1, HEATR1, TBC1D3JP, ENSG00000248521, STK25, MIR7852, EBF2,
YWHAQ, AF107885.2, SEC23A-AS1, TRAIP, ENSG00000116957, TBC1D9, PSMD14-DT, BCAS1, CYP26C1, ENSG00000277465, TPCN1, CASTOR1, MYHAS, ENSG00000279937, ENSG00000272692, ALG10, SPIN2P1, NPW, PIANP, PPIL3, AC026785.3, PPP4R2P5, RN7SL665P, S100P, MIR4434,
VMO1, GLMN, CCSAP, ENSG00000273796, SLC5A5, ENSG00000273677, ENSG00000251373, CADM2, GRHL1, IGLCOR22-2, TSPAN13, ATP4B, OR52U1P, AL161756.1, CNOT8, NOS3, HILPDA-AS1, ENSG00000263369, CYTH4, PEAR1, ZNF614, CSK, HLA-F, TBCK, HLA-F-AS1,
RPGRIP1, FAM156A, CAMK1D, AC009133.4, RN7SL711P, ERH, MRPL46, AL021878.2, WDR7, LINC03011, ENSG00000283202, MEX3C, CPNE3, GASK1B, CNOT2, TMEM144, RUNX3, LOC101928389, ENSG00000272438, DOCK11, MB21D2, UTP23, MT-TA, SLC25A42, GAD1,
RNA5SP498, AC090844.2, ENSG00000281010, KNDC1, AC011632.1, SNORA9, TRIM62, SUPT5H, DGKQ, RNY1, HEATR5B, ITGA10, CCDC80, UBA2, CIDECP1, UBE2G1, AKIRIN1, SNX24, FAM120B, MIR5088, DTX2, DQX1, ENSG00000240163, ENSG00000237236, PIGF,
AC022154.1, SPINT1-AS1, PLPPR3, AC006435.1, MIR3153, EIF4E3, ZC3H18, PRSS35, ENSG00000257803, ESPNL, CCDC78, TMEM167B, COPS5P2, TLE5, ULK2, BCAN-AS2, ENSG00000257488, INTS6-AS1, ENSG00000248394, H3-3A, GPC2, ANO9, MIR759, AL136309.4, CLCC1,
SHISA8, IRGQ, ENSG00000219186, AC084035.1, METTL8, RNGTT, ITPRIPL1, SHISA4, SIM2, ENSG00000256371, GRTP1, LINC01574, MTFR2, ENSG00000223749, ENSG00000223650, FOXRED2, MIR1180, MCUR1, FBN3, RPL9P24, ARHGEF40, EDC4, EMX2OS, ATAD3C, ENSG00000186184,
TRBV14, MCPH1, TRIM28, RNF115, CRTAP, ISCA1, ENSG00000231566, CHD1, LOC100128052, PSTK, CCDC81, POLR2J4, PACSIN3, RPL21P2, ECE2, LRCH3, ENSG00000271219, RNU6-1188P, SNX18, AMER1, RN7SL261P, SNORD61, TAGAP-AS1, PUS7, NR1H3,
ADAMTS3, ENSG00000259115, AL627230.4, LRP5L, SHB, RNU6-1219P, DIDO1, BIRC2, AL390860.1, IFNL4P1, LINC01708, ENSG00000271509, RAPGEFL1, ENSG00000280368, ENSG00000259296, ENSG00000258620, PPP1R26-AS1, SLC30A4, SH3GLB1, TYROBP, XKRX, PANX1, CTSL3P, RRN3, WDR74,
PELO-AS1, CDC7, OR7E129P, ARMH3, POU6F1, AL354836.1, ARSK, C10orf67-AS1, SOCS1, ENSG00000279455, HSPG2, SBK1, AL136982.2, ZNF784, ENSG00000280196, FAAH, AQP5, ENSG00000270682, LDOC1, ENSG00000230122, AL139246.5, CCDC47, TMEM135, ENSG00000214433, ZNF449,
ADGRB1, NSFL1C, KASH5, LINC01569, SLC35E3, UPK3A, WDR18, EIF2AK4, TTLL3, ZNF516, TMEM50A, MLLT1, PNPLA2, PDK2, KCNQ5, POLR2F-AS1, ENSG00000224205, LINC01981, QPCT, THUMPD2, MUTYH, ITPKC, BMI1, ENSG00000229239, YARS1,
TRIM16, GLDN, ENSG00000268614, EFNB2, C8orf44, PTPN20, ZNF785, H2BC26, B4GALT1, TRMT61A, ENSG00000277311, ENSG00000172186, TOMM20, DTX4, SLC44A3, MIR6855, ENSG00000226212, COQ7-DT, PRRG1, SNX3, CATSPERZ, CIB2, ENSG00000260347, LACRT, LOC122455340,
AC108868.2, ZBTB4, LOC105371022, ERCC5, KCTD1, CENPBD1P, ZNF432, PROM1, LOC100288073, SLC25A5-AS1, MUC5B, ZNF207, CISD1, TLE4, AC010776.2, B9D2, RNA5SP95, AC106028.5, ENSG00000233108, DNAJC6, AC106875.2, RUNDC3B, OTOS, TMPO, AL161640.1,
RPL4, ACBD7, SERP1, SUV39H1, ENSG00000236617, ENSG00000218027, BICDL1, ETV1, GATC, RPS15, PDE4C, NDUFA11, FMO4, ERMAP, ENSG00000257839, SEC24A, LINC01016, TCEAL1, ZNF284, SCARB1, TK2, DNAJC5, AC039056.2, VCPKMT, COL18A1-AS2,
RPS4XP16, ENSG00000230091, SH3RF3, METTL9, RPIA, STK31, ENSG00000224856, ENSG00000279724, ENSG00000180015, LINC02766, ENSG00000227110, PINLYP, AL121578.3, ENSG00000259609, PTPRB, LOC124906378, FAM86JP, ITM2B, RPL22L1, AP000487.2, USP46-DT, FNBP1, BLOC1S3, WBP11, ENSG00000245910,
LHCGR, CDC50A, CCDC167, NFAM1, MEST, ENSG00000250666, AC064807.3, TMEM184A, MRPL38, ENSG00000234761, SGTA, LPAR5, MCIDAS, ENSG00000233951, ZNF469, MYEOV, LHX1-DT, TAF1A, ARID3C, FZD8, MLNR, C2orf69, AC022509.4, LOC119746555, POFUT4,
PRDM6, AC127496.5, CIAO1, FBXL6, SPCS1, DMRT3, STK4-DT, USP32P1, SSNA1, CLOCK, MIR6802, RN7SL368P, IQCE, AC091544.7, ENSG00000183514, PPP3R1, TMEM17, RTL10, ENSG00000233720, ZNF233, ENSG00000267422, ENSG00000244561, AC008572.1, RPL7AP12, INMT,
SALL1, SLCO3A1, WFDC21P, RXRB, GTF2E1, TMEM115, NIBAN1, CCDC71L, MIR548AQ, KRT18P65, NDUFS6, BSN, STARD3NL, BBS7-DT, SPACA5, PPP1R3F, ENSG00000228252, ZFP37, LOC105375556, TMEM69, CES4A, ENSG00000241473, ZNF8, ENSG00000228322, TNFAIP8,
AC104662.2, MIR3181, SCNN1D, RPSAP25, TM4SF5, DMTN, FCHO2, SOWAHA, MPV17L2, SLC25A5, ITSN1, RAB4B, CDC25B, ENSG00000264943, LINC02980, RNU6-759P, RNF150, PSIP1, AC011479.3, TVP23C, PI4K2B, MCF2L, RPS10, ANKRD44, LINC00229,
TF, ZIC5, PRDM10-DT, HSF5, HPGD, ENSG00000105988, ENSG00000224418, AC040914.1, NFX1, KLHL13, AC092295.1, APBA2, PPM1E, AFAP1, ENSG00000257137, BX284668.6, MIS18A, MIR6077, ENSG00000274864, ABCC3, CD27-AS1, NUDT5, ZNF280C, LMCD1, AC147067.1,
ENSG00000214772, KCNQ1, ENSG00000239831, TNFRSF8, ENSG00000229155, PREX1, FLII, SUN1, PPM1L, AC011498.6, BTC, ENSG00000269403, AC120498.10, TPST1, ZFP69B, HBS1L, TSSK3, GIMAP6, ENSG00000275944, AC105935.1, LRP2BP, TSC22D1, ENSG00000280212, SLC6A15, PRKCH,
ENSG00000235926, ENSG00000258569, HLA-H, AC106028.2, AC092431.1, DNAJB11, AC011815.1, ECI1, RNU11, RAB40B, UNKL-AS1, ENSG00000280152, GGPS1, LINC02761, E2F5, CCT7, ELOB, DBF4B, MGAT5, ENSG00000231139, SLCO5A1-AS1, AC011474.2, BBS7, AC026464.2, KIF25,
ENSG00000255541, UBA7, RNU1-125P, PSMD1, A2MP1, LINC00485, ENSG00000268361, SEC23IP, SHANK1, UHMK1, AL138831.1, ENSG00000245662, IKBKB, PTGR2, LINC02458, PEG13, STAU1, SLC7A11-AS1, CDC20-DT, EEF1E1, ZBTB33, ELK1, ENSG00000259341, CEP120, KIAA1549,
ENSG00000232332, STON1, GPR39, MYC, NAXD, CCN2, TRPM5, ENSG00000145391, NDUFA6-DT, ENSG00000180071, MORF4L1, CYCS, LRRC51, COG5, GRAMD2A, MTURN, ABCA13, RAD21L1, ENSG00000266955, CKLF-CMTM1, RUFY2, ADAMTS13, PARP8, POLR3C, ARHGEF2-AS2,
RN7SL791P, NOTO, ANXA4, ENSG00000122872, PAQR3, ENSG00000227799, RNU1-74P, TRAPPC6A, PDPR2P, ISM1, TOR4A, LINC01639, EEF2KMT, CHTF8, RPS16, RFC3, MTATP6P13, SEMA4G, USF3, MLLT6, TRNAU1AP, ADIPOR2, SUCLG2-DT, ENSG00000253695, RBP2,
LRRC24, AL162734.1, ZNF618, MAMDC4, ENSG00000258959, ENSG00000264874, RNF222, AC104794.3, PDIA3, MED4, RGS8, BRI3, MRPL24, SVOPL, PJVK, ENSG00000239899, AP001476.3, SLBP, OASL2P, ENSG00000240219, CFAP161, CIMAP2, ALDH1L1, ENSG00000280122, HNF4A-AS1,
ENSG00000280306, NBPF25P, ARFGEF1, SRRD, ENSG00000231513, LOC105378305, C15orf61, SMARCC2, C12orf76, AL008723.1, ENSG00000277469, LINC00303, SLC15A2, GIPC1, DYNLRB1, ETNPPL, THNSL2, ENSG00000279700, DNAJC25, ACOT9, LINC02891, GJB6, NEUROD2, FAM86GP, AC011495.3,
MIR3613, INMT-MINDY4, MIR3681HG, ENSG00000224723, SNORD49A, SLC4A5, TSPEAR, AC025566.1, ENSG00000279771, ENSG00000283010, AC142472.1, INSYN1, ENSG00000239763, ENSG00000224097, SNX20, SNTG2-AS1, ENSG00000234521, PKD1P6-NPIPP1, INPP5K, AC002401.1, CNTRL, AL139193.1, PINCR, ATP2A1, RP2,
ENSG00000178636, SPOCK3, AC007991.3, INAFM2, PHGR1, ORC1, LINC01503, ENSG00000159712, VPS52, FGF9, LINC01523, CAMK2B, ENSG00000229228, ENSG00000230956, TMOD1, CUL5, PMPCB, ATG2A, ENSG00000245904, MIR4725, VILL, TTLL11-IT1, LOC107986749, SLC1A2-AS1, PVT1,
TNS2-AS1, MIR548AL, PSPH, RGS5, ALPI, AL359258.2, HIC2, CIMAP1D, LOC124905068, ENSG00000280177, GDNF, C6orf89, LINC01535, ENSG00000196741, ZNF25-DT, ENSG00000251461, RAB11B, KBTBD6-DT, IGHG3, DARS1, MOCS1, ENSG00000259434, SP1, ARHGEF4, ZBTB37,
ABHD5, COMMD3-BMI1, MFAP3, ZNF529, ENSG00000254860, PNPLA6, ENSG00000272135, C3orf22, IGHJ2, PPP1R8P1, STAT3, SALL4P1, ADPGK, KDM8, ENSG00000279222, ENSG00000239969, MIR1538, CCDC61, RUSC2, KIF26B, IPO9-AS1, OR10AH1P, ADAM10, ENSG00000261227, ADD1,
DAB2, ENSG00000283445, IRF2BP1, UPRT, ENSG00000260774, TRIM7, ACAA2, ZNF358, RAP2C, ASAP1, TUBB8B, NYAP1, CPSF3, LRFN2, TMEM269, AIFM2, SLC25A28, SAC3D1, LOC101927572, CWH43, ERF, PARL, TGFB2, LOC100421347, LINC02225,
FBXL13, WIZ, UPK3B, RB1CC1, TRIM6, CABLES2, ENSG00000279382, DHDH, ENSG00000228612, ENSG00000224086, KLHDC2, LYRM9, CXCL14, ENSG00000248235, ZNF566-AS1, ARL1, MIR7153, SOCS5P2, RPL31P25, PCNX3, NAXEP1, PPP1R3A, HELB, RNU6ATAC, SENP1,
TMEM42, GGT1, TERF1, ENSG00000260018, TRIP6, FAM47C, OTP, ENSG00000226549, THOC3, ENKD1, OLFM3, MYOF, RNA5-8SP2, ENSG00000217178, AFF3, AL360270.3, UPK2, THUMPD3, AC025754.1, ASXL1, PGAM1P5, SLC5A2, ENSG00000234690, ENSG00000258900, ENSG00000281039,
OLFML1, FAM99A, CLNS1A, SYT9, STX8, WDFY2, ENSG00000275833, DEMA1, KCNS1, ENSG00000236643, ZFP1, FAM86MP, ENSG00000230910, ZNF184, MIR148B, ENSG00000257545, WHSC1L2P, DAZL, ENSG00000257379, DCAKD, INCENP, ENSG00000265451, TEN1-CDK3, CHD9, AC084024.3,
PHAX, LCP1, MCF2L2P1, VASP, FGL1, ZNF295-AS1, FTLP8, ITGB2, DELE1, TFIP11, CHI3L2, AC078850.2, NPM1P38, PUM1, POFUT1, ZC3HAV1, ENSG00000231531, IFT74, UBTD1, POGLUT2, ENSG00000267121, ADRA2B, RN7SL30P, PFN2, TBCCD1,
LINC01082, PEX3, AC105345.1, SRM, ZMYND8, ENSG00000260213, RNU7-75P, ALDH6A1, ZNF114, ENSG00000259413, MIPOL1, ENSG00000214077, ST8SIA2, ZFYVE16, CEP135, NOP58, SOX10, AL136376.1, ENSG00000262777, GPLD1, PYCARD, MSL3, ENSG00000250409, SLTM, AK2
